Organism: Homo sapiens
Source: miEAA, GO Annotations indirect mature

microRNAs (7):
hsa-miR-142-3p hsa-miR-320a-3p hsa-miR-106b-5p hsa-miR-148b-3p hsa-miR-124-3p hsa-miR-98-5p hsa-miR-26b-5p

microRNA set: all-trans-decaprenyl-diphosphate synthase activity (GO:0097269)
